Cell type: Perivascular macrophage, Hippocampus
Species: Mus musculus
Database: CellMarker 2.0
Cell Ontology: CL:0000881
Papers: CD300f immunoreceptor is associated with major depressive disorder and decreased microglial metabolic fitness. Proceedings of the National Academy of Sciences of the United States of America 2020 (PMID 32152116)
Tissue: Hippocampus
Condition: normal

Marker genes (1):
- Mrc1 (mannose receptor, C type 1): reported as CD206; experiment (PMID 32152116)
